# retinal rod cell differentiation

Organism: Homo sapiens
Source: Harmonizome dataset GO Biological Process Annotations 2025
Set type: biological process
Association: gene-biological process associations from curated gene annotations
Measurement: association by literature curation

The process in which a relatively unspecialized cell acquires the specialized features of a retinal rod cell. (Gene Ontology, GO_0060221)

Genes (10):
BBS4, MAPRE2, NRL, RORB, RPGRIP1, RPGRIP1L, SAMD11, SAMD7, SOX8, SOX9

Link: http://amigo.geneontology.org/amigo/term/GO:0060221
